GO term: embryonic digit morphogenesis
Species: Sus scrofa
Database: Gene Ontology annotations
Description: The process, occurring in the embryo, by which the anatomical structures of the digit are generated and organized. A digit is one of the terminal divisions of an appendage, such as a finger or toe.
Identifier: GO:0042733
Parent terms: is a embryonic morphogenesis; part of embryonic limb morphogenesis
Child terms with annotated genes: embryonic nail plate morphogenesis (2)
Aspect: biological process
Evidence codes: IEA electronic annotation

Genes annotated directly: involved in, IEA (10):
- ECE1 (endothelin converting enzyme 1)
- INTU (inturned planar cell polarity protein)
- MAP3K20 (mitogen-activated protein kinase kinase kinase 20)
- OSR1 (odd-skipped related transcription factor 1)
- PRICKLE1 (prickle planar cell polarity protein 1)
- SALL1 (spalt like transcription factor 1)
- SHH (sonic hedgehog signaling molecule)
- SMAD4 (SMAD family member 4)
- TMEM107 (transmembrane protein 107)
- WNT7A (Wnt family member 7A)

Further genes annotated to more specific terms (1):
MSX1
